# THO complex part of transcription export complex

Organism: Canis lupus familiaris
Source: Gene Ontology annotations
Aspect: cellular component
Evidence codes: IBA biological aspect of ancestor; IEA electronic annotation

The THO complex when it is part of the TREX (TRanscription EXport) complex that is involved in coupling transcription to export of mRNAs to the cytoplasm. In S. cerevisiae, it is composed of four subunits: Hpr1, Tho2, Thp1, and Mft1, while the human complex is composed of 7 subunits.

Genes annotated directly (2):
- THOC5 (THO complex subunit 5): part of, IEA
- THOC7 (THO complex subunit 7): part of, IEA; IBA

Genes annotated directly: part of, IBA; IEA (4):
LOC102153616, THOC1, THOC2, THOC3

Identifier: GO:0000445
Synonyms: THO complex part of TREX complex
Parent terms: is a THO complex; part of transcription export complex
